Compound: ALOISINE A
Species: Homo sapiens
Database: DSigDB
Evidence: PubChem bioassay activity

Targets (3):
- GEM (GTP binding protein overexpressed in skeletal muscle)
- PIM1 (Pim-1 proto-oncogene, serine/threonine kinase)
- STK33 (serine/threonine kinase 33)
